ZNF19 (zinc finger protein 19)
Homo sapiens, ChEA3 tissue library, urinary

Content: genes co-expressed with the factor in samples of this tissue

Co-expressed genes (300):
FER1L5, RP11-680E19.1, GTF2IP7, AC156455.2, ZNF345, SCIMP, C2orf92, SIGLEC10, RP11-551L14.4, ZNF969P, TPTE2P2, DNAL1, SRARP, VENTX, HERC2P4, RP11-52B19.10, SSTR2, ATP6AP1L, EFCAB11, TMEM191C, RSU1P2, RP11-849H4.2, CD33, SEPTIN7P2, CHFR,
CCDC200, P2RX7, ZNF765, LILRA5, CARD14, OAZ3, SBF2, GUSBP2, FBXO24, HMGN2P46, NYAP2, RAD9B, CA5B, FAM153B, PGA3, SLC71A3P, RSPH10B, IFT38, ZNF383, SHISAL2A, GPR37L1, BCLAF3, ZNF891, PKD2L2, PGA4,
SLC25A45, CROCCP3, AC025335.1, LRRC74BNL, ERVFRD-1, TMEM231, LINC00680, RP3-449O17.1, FAM74A4, RP11-226E21.4, ZNF774, ZC3H6, RP11-466F5.6, SMG1P7, POLR1HASP, FRRS1L, CTD-2554C21.2, C10orf143, TCTN2, ZNF583, AC007040.11, XKR5, OPRD1, PIGL, RP11-646I6.3,
TPTEP1, UBE2Q2P1, CATSPERB, ZNF470, SLC25A16, CFAP92, SLC68A1, ADAMTS7P4, BMS1P1, SLC50A1, CTD-2026D20.3, AC093642.5, SUGT1, DCDC1, MTO1, SLC25A34, UBOX5, SMIM8, ACSL6, ZNF674, LILRA2, RNF103, FAM153CP, WHAMMP3, KCNMB1,
AAMDC, SSUH2, DNM1P51, RP11-286N22.8, TNFSF14, SMIM31, METTL6, RP1-283E3.4, HSD17B13, CCDC32, RP11-848P1.9, TMEM236, ZNF785, KIAA1614, CHST12, DUSP19, ZC3H10, LRRD1, PDE11A, MLIP, GOLGA8R, DFFB, AC005154.7, C12orf76, MRPS31P5,
ISLR2, RP11-586D19.1, MRLN, SLC26A8, ADRA1A, TPH1, ZC3H12B, C5AR2, KCNB1, SVOP, KIAA2012, ZNF549, RP11-506B6.7, ZNF273, CHST6, ZNF675, SLC25A51, A1BG, HNRNPA1P54, PXMP4, ZNF490, MOCS3, XKR4, TIMM23B, TANGO2,
DNAAF1, PAAF1, ABCB9, DET1, ZNF578, SLC19A3, SPECC1L-ADORA2A, LMNTD1, ZNF286B, AK9, FAM221A, INSL6, DRC8, SUZ12P1, RP5-1063M23.3, ZKSCAN7, ZNF829, KIF6, RP11-364B6.2, WTIP, RP11-465B22.3, VDAC1P8, ZNF793, ZNF382, FAM186A,
SCAND2P, ZNF154, RP11-726G1.1, RP11-6B6.3, CH17-472G23.2, CLVS1, RP11-44F14.1, RP11-526A4.1, TTC5, APOBEC3A, ANKRD30BP2, TEX13C, FBXO27, ZMYND10, LRIG2, GALNT16, SCLY, ZNF605, RP11-504P24.3, TRMT44, CASP16P, CDC20B, EPB41L4A, MPV17L, BCAS4,
BEAN1, OTOA, CHRNB2, SIGLEC8, HOATZ, ZNF200, ZBTB8B, KIR3DX1, INPP5B, TMEM266, MYCBPAP, ADGRD2, SYNPO2L, CTCFL, GALR1, BPIFB9P, PEX5L, FAM227A, PTPRVP, LASP1NB, SUGT1P3, RRN3P1, CTD-2206N4.4, KRT42P, WDR31,
TCEANC, PLEKHD1, LINC01347, SPN, CORIN, C2orf81, RAD51D, RP11-252A24.2, SAG, GTF2IP12, LRCH3, FBXO48, CCDC38, ZNF557, RSPH10B2, SPATA31C1, NKAP, DMAC2L, MAPKAPK5, RP11-244E17.1, PIGB, HINFP, CATSPER2, ART4, HLA-L,
CTD-3105H18.18, SPP2, SLC25A18, OR7D2, F2RL3, AC002429.5, CTD-3088G3.8, METTL21EP, NKAPP1, SENP8, ARHGEF38, GFI1B, AC105339.1, ZNF761, ZNF483, DLEC1, NANOS1, MKRN3, TPTE2P6, RPS6KA5, CFAP97D1, GRM6, AC008132.13, SV2C, ATCAY,
SLC35A3, SIGLEC11, RILPL1, SLC25A53, ZNF506, TAF8, STPG4, SLC4A5, AMD1P4, FAM153A, RP11-308D16.2, RP11-381O7.3, TMEM67, SERHL2, MDS2, ZBTB25, AC129778.2, RFX4, ADAT1, ZNF429, RP11-6L6.2, UNC79, CFAP107, RP11-169L17.3, SLC9A7
